Disease: Ventricular Remodeling
Species: Homo sapiens
Database: Comparative Toxicogenomics Database
Identifier: MESH:D020257

Marker or mechanism genes (22):
- ADRA1A (adrenoceptor alpha 1A): PMID 20668454
- AGT (angiotensinogen): PMID 29353218
- AXIN2 (axin 2): PMID 29394407
- CTNNB1 (catenin beta 1): PMID 29394407
- DSTN (destrin, actin depolymerizing factor): PMID 29394407
- FIS1 (fission, mitochondrial 1): PMID 20886221
- GATA4 (GATA binding protein 4): PMID 29394407
- HAND2 (heart and neural crest derivatives expressed 2): PMID 29394407
- LEP (leptin): PMID 38906502
- MFN2 (mitofusin 2): PMID 20886221
- MYH6 (myosin heavy chain 6): PMID 31078745
- NOS1 (nitric oxide synthase 1): PMID 16344403
- NPPA (natriuretic peptide A): PMID 20886221
- NPPB (natriuretic peptide B): PMID 29394407
- OPA1 (OPA1 mitochondrial dynamin like GTPase): PMID 20886221
- ROCK2 (Rho associated coiled-coil containing protein kinase 2): PMID 29394407
- SLC9A1 (solute carrier family 9 member A1): PMID 20886221
- SMAD2 (SMAD family member 2): PMID 16635409
- SMAD3 (SMAD family member 3): PMID 16635409
- TBX20 (T-box transcription factor 20): PMID 29394407
- TCF7L2 (transcription factor 7 like 2): PMID 29394407
- TGFB1 (transforming growth factor beta 1): PMID 16635409

Therapeutic target genes (3):
- AKT1 (AKT serine/threonine kinase 1): PMID 39477182
- NFE2L2 (NFE2 like bZIP transcription factor 2): PMID 29353218
- SIRT6 (sirtuin 6): PMID 34713381
